# Inobrodib

Organism: Homo sapiens
Source: Probes & Drugs

Targets (7):
- BRD2 (bromodomain containing 2): biochemical pActivity 5.7
- BRD3 (bromodomain containing 3): biochemical pActivity 5.78
- BRD4 (bromodomain containing 4): biochemical pActivity 6.63
- BRD9 (bromodomain containing 9): biochemical pActivity 5.58
- BRDT (bromodomain testis associated): biochemical pActivity 5.95
- CREBBP (CREB binding lysine acetyltransferase): inhibitor; biochemical pActivity 8.31
- EP300 (EP300 lysine acetyltransferase): inhibitor; biochemical pActivity 8.24
